# Endothelial cell:Blood Vessel

Organism: Homo sapiens
Source: Enrichr library CellMarker Augmented 2021
Set type: marker genes of a cell type
Resource: http://biocc.hrbmu.edu.cn/CellMarker/

Genes (77):
- IL13RA1 (interleukin 13 receptor subunit alpha 1)
- ACKR2 (atypical chemokine receptor 2)
- PODXL (podocalyxin like)
- TNFRSF10B (TNF receptor superfamily member 10b)
- THSD1 (thrombospondin type 1 domain containing 1)
- CD34 (CD34 molecule)
- ITGA4 (integrin subunit alpha 4)
- SELE (selectin E)
- PECAM1 (platelet and endothelial cell adhesion molecule 1)
- COLEC12 (collectin subfamily member 12)
- LYVE1 (lymphatic vessel endothelial hyaluronan receptor 1)
- SELP (selectin P)
- CD248 (CD248 molecule)
- F3 (coagulation factor III, tissue factor)
- ECSCR (endothelial cell surface expressed chemotaxis and apoptosis regulator)
- STAB2 (stabilin 2)
- TIE1 (tyrosine kinase with immunoglobulin like and EGF like domains 1)
- CD40 (CD40 molecule)
- VEGFA (vascular endothelial growth factor A)
- ITGB7 (integrin subunit beta 7)
- PROCR (protein C receptor)
- FLT4 (fms related receptor tyrosine kinase 4)
- TEK (TEK receptor tyrosine kinase)
- ANTXR1 (ANTXR cell adhesion molecule 1)
- BSG (basigin (Ok blood group))
- S1PR4 (sphingosine-1-phosphate receptor 4)
- IL1R1 (interleukin 1 receptor type 1)
- FABP6 (fatty acid binding protein 6)
- CD93 (CD93 molecule)
- ITGB2 (integrin subunit beta 2)
- AGGF1 (angiogenic factor with G-patch and FHA domains 1)
- PDPN (podoplanin)
- SLAMF1 (signaling lymphocytic activation molecule family member 1)
- TYMP (thymidine phosphorylase)
- ENG (endoglin)
- CDH5 (cadherin 5)
- ESAM (endothelial cell adhesion molecule)
- S1PR5 (sphingosine-1-phosphate receptor 5)
- ITGB3 (integrin subunit beta 3)
- NECTIN2 (nectin cell adhesion molecule 2)
- VCAM1 (vascular cell adhesion molecule 1)
- CD300LG (CD300 molecule like family member g)
- SELL (selectin L)
- COLEC11 (collectin subfamily member 11)
- CD151 (CD151 molecule (Raph blood group))
- EMCN (endomucin)
- EPOR (erythropoietin receptor)
- THBD (thrombomodulin)
- KDR (kinase insert domain receptor)
- ACE (angiotensin I converting enzyme)
- FLT1 (fms related receptor tyrosine kinase 1)
- KLF4 (KLF transcription factor 4)
- ICAM1 (intercellular adhesion molecule 1)
- CDH1 (cadherin 1)
- ICAM2 (intercellular adhesion molecule 2)
- ANPEP (alanyl aminopeptidase, membrane)
- A4GALT (alpha 1,4-galactosyltransferase (P1PK blood group))
- DCBLD2 (discoidin, CUB and LCCL domain containing 2)
- TNFRSF1A (TNF receptor superfamily member 1A)
- ITGB1 (integrin subunit beta 1)
- S1PR3 (sphingosine-1-phosphate receptor 3)
- CD160 (CD160 molecule)
- S1PR2 (sphingosine-1-phosphate receptor 2)
- EGFL7 (EGF like domain multiple 7)
- TNFRSF1B (TNF receptor superfamily member 1B)
- TNFRSF10A (TNF receptor superfamily member 10a)
- ENTPD1 (ectonucleoside triphosphate diphosphohydrolase 1)
- THSD7A (thrombospondin type 1 domain containing 7A)
- MCAM (melanoma cell adhesion molecule)
- S1PR1 (sphingosine-1-phosphate receptor 1)
- MRC1 (mannose receptor C-type 1)
- PLXDC1 (plexin domain containing 1)
- CD81 (CD81 molecule)
- CLEC4M (C-type lectin domain family 4 member M)
- CD36 (CD36 molecule (CD36 blood group))
- FABP5 (fatty acid binding protein 5)
- STAB1 (stabilin 1)
